# abolished acid phosphatase activity

Organism: Schizosaccharomyces pombe
Source: PomBase single-locus phenotype annotations

A molecular function phenotype in which acid phosphatase activity is absent.

Genes whose perturbation gives this phenotype (3):
- asp1 (inositol hexakisphosphate kinase/inositol pyrophosphate synthase): asp1delta (deletion, Enzyme assay data) PMID:31276588; asp1-D333A (amino_acid_mutation, Not assayed or wild type, Enzyme assay data) PMID:31276588
- pho1 (extracellular acid phosphatase Pho1): pho1-44 (unknown, Not assayed or wild type, Enzyme assay data) PMID:3536917; pho1delta (deletion, Enzyme assay data) PMID:34967420; pho1-231 (amino_acid_mutation, Not assayed or wild type, Other) PMID:2381421
- pho7 (transcription factor Pho1): pho7delta (deletion, Enzyme assay data) PMID:26264592; pho7-R306A-TAP (amino_acid_mutation, Not assayed or wild type, Enzyme assay data) PMID:30212894

Identifier: FYPO:0002244
Synonyms: acid phosphatase activity abolished
Parent terms: is a abolished catalytic activity; is a abnormal acid phosphatase activity
Child terms with annotated genes: abolished acid phosphatase activity during cellular response to phosphate starvation (1)
